apoptosis: increased
Saccharomyces cerevisiae S288C, Saccharomyces Genome Database phenotype annotations

An energy-dependent, programmed form of cell death that is characterized by phenotypic markers such as increased levels of reactive oxygen species (often detected via DHE staining), externalization of phosphatidylserine (measured by annexin V staining), and DNA fragmentation (detected using the TUNEL assay). Other processes observed during apoptosis include chromosome condensation and breakdown of mitochondria, including loss of membrane potential and release of cytochrome c. Cells undergoing apoptosis do not lose plasma membrane integrity (measured by propidium iodide staining) until late in the process.

Child terms with annotated genes: apoptosis: increased (hydrogen peroxide) (11); apoptosis: increased (acetic acid) (6); apoptosis: increased (amiodarone) (1); apoptosis: increased (cycloheximide) (1); apoptosis: increased (aluminium(3+)) (1); apoptosis: increased (acetylsalicylic acid) (1); apoptosis: increased (1,1'-azobis(N,N-dimethylformamide)) (2); apoptosis: increased (paraquat) (1); apoptosis: increased (paclitaxel) (3); apoptosis: increased (anacardic acid) (1)

Genes whose perturbation gives this phenotype (40):
- BIR1 (survivin): null, classical genetics, increased chromatin condensation, DNA breakage, and ROS accumulation upon inducton of apoptosis by H PMID:16608876; conditional, classical genetics, elevated temperature (37°C), increased chromatin condensation and ROS levels; partially suppressed by nocodazole treatment PMID:22908045
- SEN1 (DNA/RNA helicase SEN1): unspecified, classical genetics, after 72 hours 50% of cells are either proapoptotic or late apoptotic, compared to 15% of wt cells,  PMID:27718307
- YSP2 (Ysp2p): null, classical genetics, alpha-factor (100μg/ml), sensitivity to pheromone-induced regulated cell death increased from 13% dead cells wt cells to 27%  PMID:32564734
- NMA111 (Nma111p): overexpression, classical genetics, increased chromatin condensation, DNA breakage, and ROS accumulation upon inducton of apoptosis by H PMID:16608876
- ERG6 (sterol 24-C-methyltransferase): null, classical genetics, alpha-factor (100μg/ml), sensitivity to pheromone-induced regulated cell death increased from 13% dead cells wt cells to 18%  PMID:32564734
- NFU1 (Nfu1p): null, classical genetics, nonfermentable carbon source, apoptosis increased to 98% in a strain expressing nfu1-C196F, an allele modeled on a pathogenic muta PMID:40233434
- MEC1 (protein kinase MEC1): reduction of function, classical genetics, nutrient limitation, more rapid age-related apoptotic DNA degradation PMID:17710147
- BXI1 (Bxi1p): null, classical genetics, apoptosis induced by treatment with 22% ethanol PMID:21673967
- PAT1 (deadenylation-dependent mRNA-decapping factor PAT1): null, classical genetics, detected by DAPI, TUNEL, and DHR staining and electron microscopy analysis PMID:12589065
- WHI2 (Whi2p): null, classical genetics, actin-mediated apoptosis, including loss of mitochondrial membrane potential, altered mitochondrial  PMID:19208759
- OYE3 (NADPH dehydrogenase): overexpression, classical genetics, on exposure to hydrogen peroxide PMID:17897954
- RIM15 (protein kinase RIM15): null, classical genetics, nutrient limitation, more rapid age-related apoptotic DNA degradation PMID:17710147
- RAD53 (serine/threonine/tyrosine protein kinase RAD53): reduction of function, classical genetics, nutrient limitation, more rapid age-related apoptotic DNA degradation PMID:17710147
- CMD1 (calmodulin): conditional, classical genetics, alpha-factor (100μg/ml), sensitivity to pheromone-induced regulated cell death increased from 45% dead wt cells to 77% in the PMID:32564734
- PEP4 (proteinase A): null, classical genetics, chronological aging due to nutrient limitation, increased apoptosis and necrosis during chronological aging PMID:21593793
- WBP1 (dolichyl-diphosphooligosaccharide-protein glycotransferase): conditional, classical genetics, elevated temperature (37°C), detected by DAPI and Annexin V-FITC staining and TUNEL assay PMID:16420350
- FSH1 (putative serine hydrolase): overexpression, classical genetics, detected by increased ROS accumulation (DCF staining), increased chromatin condensation (DAPI), incr PMID:31363875
- ATE1 (arginyltransferase): overexpression, classical genetics, increased apoptosis observed with the TUNEL assay, and with increased numbers of Annexin V positive  PMID:40818972
- DHH1 (DExD/H-box ATP-dependent RNA helicase DHH1): null, classical genetics, detected by DAPI, TUNEL, and DHR staining and electron microscopy analysis PMID:12589065
- DCP1 (Dcp1p): null, classical genetics, detected by DAPI, TUNEL, and DHR staining and electron microscopy analysis PMID:12589065
- ESP1 (separase): overexpression, classical genetics, increased apoptosis in the absence of apoptotic inducer H2O2; assayed by annexing V staining PMID:18321989
- AIM14 (putative metalloreductase): overexpression, classical genetics, phenotype is suppressed by mca1 null mutation PMID:22586098
- LSM1 (Lsm1p): null, classical genetics, detected by DAPI staining and electron microscopy analysis PMID:12589065
- PUP2 (proteasome core particle subunit alpha 5): reduction of function, classical genetics, YPG, increase in DNA fragmentation and cytoplasmic cytochrome C, two apoptotic markers in glycerol-grown  PMID:40180294
- SIP18 (Sip18p): null, classical genetics, dehydration/rehydration, increased apoptosis assayed by phophatidylserine externalization PMID:22181064
- FIS1 (Fis1p): null, classical genetics PMID:20726898
- ACH1 (acetyl-CoA hydrolase): null, classical genetics PMID:22754872
- SNF1 (AMP-activated serine/threonine-protein kinase catalytic subunit SNF1): null, classical genetics, increased percentage of apoptotic cells, further elevated after treatment with acetic acid; independ PMID:31837801
- ERG2 (C-8 sterol isomerase ERG2): null, classical genetics, alpha-factor (100μg/ml), sensitivity to pheromone-induced regulated cell death increased from 13% dead cells wt cells to 33%  PMID:32564734
- NDI1 (NADH-ubiquinone reductase (H(+)-translocating) NDI1): overexpression, classical genetics, increased chromatin condensation, aggregation and fragmentation and increased DNA breakage PMID:16436509
- DCP2 (decapping enzyme complex catalytic subunit): null, classical genetics, detected by DAPI, TUNEL, and DHR staining and electron microscopy analysis PMID:12589065
- CDC48 (AAA family ATPase CDC48): reduction of function, classical genetics, increase in the appearance of early and late apoptotic markers including phosphatidylserine external PMID:9348289
- YLR162W (uncharacterized protein): overexpression, classical genetics, cells exhibit cell cycle arrest, decreased mitochondrial membrane potential, and increased permeabil PMID:22654166
- OST2 (dolichyl-diphosphooligosaccharide-protein glycotransferase): conditional, classical genetics, elevated temperature (37°C), detected by DAPI and Annexin V-FITC staining and TUNEL assay PMID:16420350
- ERG4 (delta(24(24(1)))-sterol reductase): null, classical genetics, alpha-factor (100μg/ml), sensitivity to pheromone-induced regulated cell death increased from 13% dead cells wt cells to 23%  PMID:32564734
- CLN3 (cyclin CLN3): overexpression, classical genetics, nutrient limitation, accelerated age-related apoptotic DNA degradation PMID:17710147
- CYS3 (cystathionine gamma-lyase CYS3): null, classical genetics, initiation of CLS-induced apoptosis occurs much earlier than wt cells after 72 hrs in culture, using PMID:38790694
- CDC13 (telomere-binding protein CDC13): conditional, classical genetics, elevated temperature (37°C) PMID:12569108
- YDC1 (alkaline dihydroceramidase): overexpression, classical genetics, increased levels of reactive oxygen species and DNA fragmentation, decreased membrane integrity; DHE PMID:18500447
- YPK9 (putative acid anhydride hydrolase): null, classical genetics, induces early apoptosis relative to wt, based on a reduction in mitochondrial membrane potential, in PMID:34524607

Further genes annotated to more specific terms (19):
- NUC1 (ribonuclease)
- SGS1 (ATP-dependent DNA helicase SGS1)
- MRE11 (MRX complex nuclease subunit)
- BMH1 (14-3-3 family protein BMH1)
- SIT4 (type 2A-related serine/threonine-protein phosphatase SIT4)
- PMC1 (calcium-transporting ATPase PMC1)
- POR1 (porin POR1)
- SUB1 (chromatin-binding transcription coactivator SUB1)
- FSH3 (putative serine hydrolase)
- ATP2 (F1F0 ATP synthase subunit beta)
- SDD2 (Sdd2p)
- RHO5 (Rho family GTPase RHO5)
- UBI4 (ubiquitin)
- SOD2 (superoxide dismutase SOD2)
- AIF1 (Aif1p)
- UPC2 (Upc2p)
- HXK2 (hexokinase 2)
- MCA1 (Ca(2+)-dependent cysteine protease MCA1)
- MCD1 (kleisin alpha)
